Relations of Homo sapiens RASSF3 in MSigDB transcription factor motif sets, through Pathway Commons

RASSF3 has its expression controlled by MAF.